MAZ MELCELLLINE MM9
Mus musculus (genes given as human orthologs), ChEA3, ENCODE ChIP-seq library

Content: genes bound by the factor in one ENCODE ChIP-seq experiment

Putative targets (1773):
TAS1R1 DRAP1 GFUS PLBD2 BICDL1 USP42 FBXL13 CAPN1 STBD1 USP45 HNRNPD HSCB CCNY TMEM44 ATP1B2 MEX3B HOXB13 ISG20L2 BCL7A UBXN6 TSKU FKBP1A PXN MBNL3 DLAT
GSKIP RBL2 CRY2 KCNH6 TRAPPC10 PROSER1 ARL5A VPS8 KLF11 CNST BTBD2 NTHL1 KLF3 METTL25B ITPR3 TRIP13 NCEH1 RRBP1 PSMA6 FOXD2 EDC4 PLAG1 TEAD3 TOP2B CHD3
CTNNB1 TOPORS AGO2 GRK2 MAFF AKNA MAN2B2 RAB12 SIK1 LYRM1 DCP1A CERCAM XK PWP1 KLHDC10 MXD3 THRAP3 ASAH1 WHR1 CCSAP ATXN7 GRAMD1A SVBP STYX FN3K
JDP2 CATSPER2 ARHGAP33 RHOQ SMARCA2 PCBP4 DNAJC7 ZDHHC18 USP9X CLK3 ADAM9 CAMSAP1 LRP5 RP9 CARMIL3 PLEKHM2 MAP1S LRCH4 FCHO1 PCNX1 HSD17B4 CTBP2 TNRC6A MARCHF9 RFNG
PTEN LNX2 TXNDC12 DNAJC14 NIT1 FADD GSE1 NFKB2 RHD FAM168A CNOT2 BRWD1 FBXO6 TXNRD3 KEL TOB1 EBF4 SHF ZMIZ2 TNFRSF1A ANGEL1 MPC2 IRF2 EGR1 OPA3
BHLHE40 LYST ADAM10 SIX2 PIGP ABCA2 RGS12 SPRED2 PPT2 HEG1 PIAS4 TMED2 CACNA1G ZFP41 MIGA1 UBE2H SLC38A12 ANAPC10 IMMP1L NFKBIA PKD1 PLEKHH3 SMO NR4A2 PPP2R2A
BRD9 TBCC POGK LRRC3 ARID1A ASPHD1 PWWP3B MPZL1 TTBK2 COIL GRHL1 RBM10 TIMM10B TLE5 SRR MORF4L1 ACADSB RFFL CREBL2 MSI2 USP31 PTMA DDX51 INHBE RAC1
IGF1R PACS1 CDK17 SCAP SLC35A1 AIRE PPP3CA PIK3C2B VPS18 POU2F2 PPP1CA SOCS2 TAF9 CDKL5 CDC42BPG TTC17 TMEM151B TICAM1 HSD17B7 SLC52A3 PSKH1 AKT1 CBX8 BPI MRPS24
GTF2H1 ATXN10 PIGL NTF4 GATD1 SERTAD1 OGFRL1 ABHD14B NOD2 SELPLG DLG1 FUT7 COPS6 UBXN1 DNPEP HEATR5A TBC1D22B SFT2D1 CAMKV HPS4 FAM193B RHOT1 NECAP2 RNF166 ADCY9
TRIM44 SAMD8 SRRD ELF1 ATAT1 FXYD5 SYNCRIP AP5M1 ACAA2 ASB3 MED13L COPS7B UBE2G1 RC3H1 ARL6IP4 AGRN UAP1L1 MOGS CHST11 NHLRC3 DBP NPDC1 TRIM33 RAB35 MAPK7
EIF1B DIPK1A PCNX2 BTBD7 TRNAU1AP TBCD PTPN7 YWHAB VAMP2 DUSP16 PIGQ PAN3 PTPN11 NAT9 CUL7 MBIP B4GALT7 CIAO2A GPR162 SLC67A1 FAM78A PHGDH NDRG2 OCRL MGAT4B
SGSM2 LPIN1 ARPC5 ZC3H7B CPNE3 XYLT1 STK35 ZBTB7B PLXNC1 PXYLP1 TLK2 NUPR1 KLHDC8B PREX1 WDR6 CBR1 ISY1 ATP2B1 OSBPL7 SNX1 RCAN1 UBE3B ADAMTS10 L1CAM ASIC4
EIF3H PIK3R1 CLIP2 ARHGAP30 CREBRF ERAP1 HIP1R UCK2 PHB2 CSK RELB CD37 GPS1 RAP1B NSFL1C UBE2Z PIM1 TM9SF3 TRIB3 SAMD1 ANKRD13D LRP6 ANTKMT MKLN1 ZBTB14
KDM6B ACHE USH1G BPNT2 C1QL4 REST NAPA IPO9 ABI2 SLC7A5 RASSF2 AARS2 UEVLD LZTFL1 ADRM1 RNF2 WBP1L CELF5 AHNAK GDF11 IKZF5 CTBP1 KPNB1 SOAT1 GOLGA3
SPRED1 KSR1 TGM2 RUFY2 FOXJ3 ZFC3H1 BZW1 PADI2 CTDSP2 TFR2 ECE1 POLK PPP1CC MPP3 SLC30A10 CBX6 CHRM4 SH3GLB1 DDX5 ZFR MTA2 MRC1 PARK7 AGPAT1 NOC4L
SLC6A3 GADD45G TCAIM NDOR1 PDP2 RHOA SEPTIN1 TTC13 WIPF2 ARL8A SMAD4 MYBL1 SAP30 GNL3 GNA13 TOB2 TSPAN13 ATXN7L2 RNF215 CBL B4GALT5 AHCYL1 KISS1R BPTF MITF
TRPM5 STC2 ALG13 SP3 STK24 COTL1 FKRP C8G SOS1 FOXN2 YRDC UBE2V1 CSNK2A2 AGFG1 RIPOR3 LZTS2 SLC39A11 PTER NFAT5 RAPGEFL1 KLF10 ERLIN2 SEMA4C TAMALIN DNMBP
SYT11 MED26 NTMT1 N4BP3 HP1BP3 CPNE1 EIF4G3 OTUD7B SPRYD3 NRROS TTC3 DAXX MTARC2 ADCY7 GSN NFIC SLC25A16 AEBP2 DVL1 APBA1 RPGRIP1L ZMIZ1 PABIR1 PPFIBP1 LCLAT1
LAMTOR2 GDA ALOX5AP ABCD1 FZD5 TSLIG3A RCHY1 NDE1 FAM171A2 MLLT1 AFF4 STRADB CCDC17 NUDT18 LLGL1 GTPBP6 SLC2A3 CD55 SLC25A5 HSP90AB1 CRISP2 TULP4 PI16 RAP2A TGFBR1
CCDC102A SPATA1 DIABLO TUT4 DYRK1A SEZ6L2 RPL15 DNAJC21 RWDD3 EFEMP2 BICDL2 CUX1 SAR1B DCUN1D3 E2F3 HDAC5 NCAPH2 SLC30A1 PDRG1 SCRT2 RABGAP1L MEX3A HIPK2 DGKZ GNB2
SLC12A4 ARHGAP45 FES ETV3 RCOR1 FADS3 KIDINS220 SLC2A1 HSPD1 AFF1 HEY2 UBA3 GAPDH CD44 TOM1L1 MAGEB3 FBP2 RMDN3 PPP1R12A ATP7B DCBLD2 VPS28 ATN1 SMARCD1 ZDHHC9
ARMC10 GFPT2 SH3BP5 FOS RAB43 ASS1 CCNO DUSP1 HPS5 PTOV1 CMTM8 CCNH NR2C2 THAP2 PRPF40B UBA52 SMG8 CRKL MIER3 CLCN2 CPT2 YWHAG FEM1B ATG2B ST3GAL4
DOCK8 UBE2E1 EIF1AX DUSP7 CPPED1 MEF2D EMP3 KCNH4 TRIP12 NDUFS2 OGFOD3 PET100 TRAPPC5 KMT2B SLC27A4 HYAL3 TPT1 RPP14 COXFA4L2 ATXN7L3 KLF13 MAPT COL6A2 HOXD8 POLR1B
ZBTB12 LARP4B MIR345 TNFSF9 ZNF106 EEF1A1 GPBP1L1 POU2F1 STRN3 PRRC2C PARP11 LTBR EPN2 TRIM3 SMAD5 SH2B3 MORC4 TMEM138 MBD3 RTF2 TNFAIP3 NDUFA1 RAPGEF3 USP11 CLU
LSM2 KCTD21 IL27RA RBX1 MARVELD1 TMEM120B SIX5 ALKBH2 CALM2 MED12 TRIAP1 SYNJ2 ATP8B2 CHD9 MICU2 DKK4 TPPP MYRF CEP41 WNK4 RPP21 GRSF1 RASAL2 ENOPH1 HID1
SLC29A1 CORO2A CENATAC ANKRD40 MOB4 BCL7C GRAP2 USP34 FGF11 VAMP4 EP300 GTF2A2 RALGPS1 ERLEC1 IRF2BPL GPT2 ZFAND3 PUS1 GABARAPL2 ZBTB2 SNX6 SUCLG2 KLHL17 CAP1 BTAF1
MPP2 DLEU2 CFAP20 KPNA6 CYB561A3 TCTA SF3B4 SMIM13 NRTN PLXNA1 TIPARP TRAP1 CCNT2 TRIP4 MAN1C1 MINPP1 CCDC88C VSIG10 TSC2 HSPE1 PGAM5 PPP2R5A TM2D2 BAP1 LRRC8D
PHLPP1 PPFIA3 PIP5K1B DNMT3A GNB1 MFNG EXOC6B PELP1 AIFM1 SMIM14 JADE2 UBASH3B CCDC88A CSNK2A1 B3GLCT CLSTN3 RYK ARHGAP9 NGLY1 ZFHX3 TMEM134 BBS5 NXT2 SLC35G1 ENHO
HNRNPLL USO1 DEPTOR STAT6 EEIG1 DRC10 ARRB1 ARRDC3 WDR11 DCAF10 TRMU XBP1 TRIM62 PHF7 ARL14EP SRSF9 VIM SMOX DOCK9 APLP2 SS18L1 POGZ TULP3 ANO8 TSC1
VAPA KLHL2 PDP1 SLC35B2 ATRN PHF21A TRAPPC9 METTL14 UBTF CBFB NCKAP5L OAZ2 INPP5A MTHFD1L OXSM TMC6 OTULIN KIFC3 CDIP1 RABEP1 DNAJA2 UCHL5 TSFM BMI1 MFAP3
PPP4R4 NUF2 PUM2 LONRF1 SPON2 PFDN2 PDCD5 ABI1 MAP3K11 TTC28 GOLGA7 C2CD2L PGRMC2 DR1 LATS1 GATC MOB3C URAD TTC38 RPS6KC1 GDF15 HPCA HELZ2 ZFX MDM2
RPS27L KCNH2 AQP1 HIBCH FBXO11 SLC34A3 HOMER3 SDE2 SOCS7 PPP1R12C N4BP2L1 NF1 CD99L2 RNF38 GRN HEMK1 THY1 MCMBP SH3RF1 KCTD10 PRKCE KCNJ10 DNM1 CCND2 BCAT2
CPSF6 CMTM4 GALT NGRN GSTCD KMT5B SETD1A RO60 CLCF1 R3HDM4 HACE1 EHBP1L1 POFUT1 CEP120 ZSCAN2 EIF4H SMYD5 LRP11 NT5DC3 KLHL22 BCAR1 FBXO21 FNIP2 RRP9 PDGFRB
GM2A TMEM170B PPP1R37 KNSTRN PPM1B TMEM25 PLAGL2 PHLDB3 DCAF6 ZFP36L1 GABBR1 HYCC1 STAG1 CTDSPL2 JUNB NAA50 ERF REPS1 GLIS2 KLF16 PHF2 SIPA1L1 UBE2R2 VAMP5 PBRM1
CDK9 RAD23B CAPZA2 LINS1 BAHD1 NAAA MBOAT2 SLC12A6 PTPRVP MEMO1 ATP5MC3 FTO TXLNB MBD5 UBL3 POMP CUEDC2 VPS37D DPP7 PDPK1 PITPNC1 MYO7A ATAD2B STX6 PRELID2
CHMP7 SENP7 SPTB ERBB3 PIK3R3 OPA1 ATP7A MLLT3 TGFA GNG5 ZMYM5 RHEBL1 PLPP2 CTXN1 PCMT1 PTGIR RPS16 ZSWIM6 DLL4 AIMP1 USP46 SETD2 IFT74 RASGRP4 DENND2D
EHD2 GPR132 NDRG1 APPL2 SBNO1 MIEF1 DRAM2 BMPR1A ZEB1 CERT1 LAPTM5 ABAT NR2F6 POC1B AMZ2 PITPNM1 GGCX RAB1A SNX9 SARNP PRRC2B MRPL47 AMPD2 TUFT1 RALA
NT5C1A ANXA2 METTL9 PIAS3 ZBTB4 PIGZ GEM HBP1 HIPK1 NACC1 OPN3 PAWR CDH24 BCL2L2 SRP72 NCKIPSD UBQLN4 LRCH3 TMPO SMARCE1 RAD17 VPS37A DNTTIP2 RALGPS2 PPFIA1
RBP2 CAP2 KAT8 ADAMTSL5 EHMT2 CTDSP1 CAPN5 BIVM DDIT4 EIF4A1 EXO1 PABPC4 DOCK7 SYNGR1 ITPKA MAZ RGL2 NECTIN2 GIPC1 ATAD1 TMEM203 SEMA4D B3GNT3 CCNE2 SCARB2
CERS4 SEPTIN6 PTPRJ PSMG1 TMEM220 RNF41 GPBP1 MFN2 GPC4 GGT7 SNAPC4 LRRC75A PPIF PPM1A MKRN2 GTPBP3 TBX15 OCM GADD45B ERFE CAT FOXP4 PPARA AKT2 MALT1
DENND1A TMEM245 ARHGEF1 DENND1C ATP1A1 FBXO44 MTA3 CFDP1 YIPF5 CDC25B DNAJC22 GAB2 SPTY2D1 MTSS2 UBR5 TM2D3 ZNHIT6 SNX29 PAK1IP1 TMEM164 XIAP RABGAP1 BUD13 TMEM38A NENF
SLC22A15 RTN4RL1 TAB3 EXOC5 PTPN23 MYADM DCAF5 BCL11A PDCD11 DOCK11 TMEM40 TNNI2 VCL SAP30L PTPRE STRN NRXN2 PALS2 INPPL1 CELF1 WASL PDPR PPP2R5B NDUFAF1 TRPC4AP
GSS CAMTA2 PTP4A2 SPIRE2 RAP2C NDUFB5 RAPGEF1 DCAF17 TAF11 BRPF3 SSX2IP MNT ABHD14A RASAL1 C2CD5 KCNN1 USP12 CENPE RAB4B ORC4 MRTFA ELK4 GOLGA1 NONO BCAP31
MAP3K10 DTX4 ANKRD9 CTF1 CTPS2 USP14 STK3 CORO1A PRKACB OGDHL TRIM39 PEX6 CDC50A RHOT2 SETD5 FBXL20 SMAD6 SEMA6B PCNX3 ATP8A1 PBX3 SYP CHKA SYAP1 HEXD
PAIP1 HMGN1 PRKAG1 GALNT4 OXCT1 CBS KANSL1L RTN2 HDGF VPS9D1 BRD1 ATP5MK CUL5 NKIRAS1 UBE2Q2 USP6NL SDC3 LAGE3 ERLIN1 PTPN9 C1QBP PDIA3 ISCU RHBDD2 FBXW5
C1QTNF6 MAPK1IP1L SPAST FOSB NCDN HPCAL1 PURA PLEKHO2 P4HA2 FAF2 MIR3960 RB1CC1 GAB3 LHFPL5 ZRSR2 CASK PI4KA SHOX2 UBE2N NEURL4 KLHL12 ATP1B3 UBAC1 S100A14 SAMD14
SNN DHX40 LAMC1 MLF2 PTPRA CDADC1 TMEM240 PTCH1 ANKRD50 ZHX3 CTU2 CASTOR2 TMEM116 CMIP ABCG4 DBNDD2 CIDEB XRN1 CHST12 FAR1 FBXO36 VMA21 GLS2 POLR2K PFN2
D2HGDH SKIL SF3A1 PTMS TAF5L CLUH SECISBP2L REV1 MARCHF7 FASTK EDA ERP29 ANKRD33B MC3R ALDOA TFE3 TBCK TAX1BP3 SOX12 BCL2L11 FBXO38 LMAN1 SHQ1 IKBKE OTUB1
KIF21B VPS25 ZYX CASP6 PPP2R2D PLK3 HCN3 MMP17 SDCCAG8 SOCS5 APLP1 ANKRD52 CRTC1 PSMA7 SNRNP27 ARFIP2 CAMK1D CCNG2 STOML2 SPTAN1 TWSG1 ZMYM3 DNAJA1 YAE1 ZC3H12C
DHX32 NCOR2 REEP6 CAPN2 KDM2A PPP2CA AGAP3 MAP1LC3B PDIA6 VAV1 NUP133 NFX1 BCL2L1 VEGFB BMP8A DDI2 PPP1R14A ST3GAL2 DYNC1LI1 RASGRP2 GUSB ARID3A TEX10 ACY3 TAPT1
MED19 TYROBP TNIK POLR2H AGO1 CCDC157 NOL9 TTLL4 POGLUT2 AIP SLC39A13 USP30 SPI1 MEIS2 LRRC1 UBE2B NELFB TRERF1 TRABD FPGS RFX3 CCDC85C AHDC1 MEX3D RAB18
MAFA RYBP UNC13A HNRNPDL MOV10 CCDC92 SSBP2 GGN MYCBP2 DDB2 HIC2 NAMPT THAP3 CHEK2 MTSS1 NEMP1 CREBBP WAC PHIP MRPS23 TFB2M ASB1 TPCN1 GGNBP2 PRR12
CYLD PPDPF ARID2 AVPI1 RMND5A PLCG1 AMH PGK1 USP24 XAB2 MRPS33 PEAR1 PPP2CB TSC22D3 WAPL TMA16 CD248 PPTC7 MTF1 RAB22A LEKR1 ARV1 EIF1 SYDE2 EMG1
FAM193A STXBP1 CCDC59 DPY19L4 HDLBP TSR1 RBM12 PPARGC1B IRF1 VANGL2 AP3B1 RCSD1 KLHL7 RNF126 CSDE1 PJA1 KPNA4 TMEM70 ABHD10 ZNF512B ELP4 PPP2R3A KLF1 SNAP29 TCP11L2
FAM114A2 FBXO10 FCHSD2 RNF214 MRPL14 ASB7 SLC35F5 GOLGA2 PPM1J BRD3 RCC2 MIR2861 KLC1 IFNAR1 GEMIN7 TRAK2 FGFRL1 MSRB2 ITPKB ADGRV1 ANKRD17 TMX2 RBBP6 LONP2 COPS7A
FGFR3 GNA15 MXRA8 GRIN2D YPEL5 LDHA ERGIC1 VPS37B UBQLN2 RPE ABLIM3 ZER1 SNX19 SYVN1 ABHD11 HMGN2 CGN OMA1 JAK1 AGTRAP FBF1 GPSM3 IRS2 ERO1B EVA1B
CLN6 SKI EFNB1 SLC44A1 LEMD2 FANK1 HSD11B2 ITGB7 PELI3 BCL9 CAPZB LURAP1 SLC8B1 UBE2A IFT81 ZDHHC4 ACVR1B MMP11 GLI1 RASA4 ANAPC5 RGS19 MOB2 FDXACB1 CHRNB2
PCSK7 GPT PGAP4 SBK1 PPM1E SHANK3 SHISA5 AFTPH PRRG1 BCDIN3D CHPF RAP1A COPS8 KDM5C CARHSP1 USP19 SERAC1 ANKIB1 NIBAN2 TBL1XR1 ENO2 INTS6L SOCS1 MEF2A METTL8
EDF1 CUTA CAMK2N2 CHAC2 SUMO2 LGALS1 WIF1 WDFY3 NAB1 CRTC2 ZC2HC1A PHLDA3 LARP1 ABL2 ABHD16A SNTB2 TMEM198 SLC39A7 CSNK1G1 FBXO2 CELF3 ZNRF1 TAOK1 SPPL3 MGST3
AGK CEP350 ATP11A RSBN1L ZBTB26 PIM3 ABCA3 ASRGL1 SSH1 UBE2D1 SLC2A5 REV3L WARS1 PARP3 GTF2H5 GPSM1 INAFM1 ZNF276 TAF5 CACUL1 ARHGAP39 ATP9B PODXL FRMD6 BTF3L4
ARFGEF2 HIVEP1 SCAF11 ACBD6 STIM2 ITPKC ANKRD46 CALR TMBIM6 MALSU1 YY1 AGO3 BCL3 MYL6 NRAS HBS1L SLC41A1 POLR1D LIMD2 BET1 TFEB UBAP2L HCRTR1 RAB3D TAOK3
PXK DEGS1 TOMM22 SRPRA NCF1 CACNB3 SLC39A14 HLF SRCIN1 RIPK2 LONP1 CHSY1 RGS11 ACAP1 MIR149 PTPN12 ABCE1 TRAPPC8 AQP11 OTUD1 OAS3 ACSF3 KRIT1 KCTD3 GTPBP2
RALGDS CTSZ CEP95 INTS12 ATXN2 SLC4A8 TLNRD1 PCK2 PDLIM5 DLG4 SWI5 CCDC71 SLC18A2 YPEL2 MARK4 PICALM TCHP MGAT1 MIR762 RAD9B RXRB USP7 MYEF2 TCP11 FOXRED1
ITPRIPL2 WWC2 QSER1 RAP2B YTHDF3 WDR25 PDK2 MEIS1 ANTXR1 METTL25 PHF13 RARA PRKAR2B TFAM OSBPL3 MOSPD1 SLC25A15 ADGRE5 UBR3 STRN4 STAG2 GATAD1 SLC25A29 PIGC FAAH
BLOC1S6 ABTB1 SERTAD2 NAA40 KDM1A PYGL ZCCHC24 PRKRIP1 PMVK PEX14 ZNF318 DENND4B RNF138 FYTTD1 LMF2 MOB3B FRS2 BBX THAP6 FBXO28 HSDL2 RAB3IP VPS29 RIGI DCAF11
MAST1 PAFAH1B1 TEX264 VGLL4 PHLDA1 KAT6A TCF12 PKLR SREBF1 LCORL SOCS3 EIF3E AKAP8L COMMD2 CUL3 PCSK4 CEPT1 OGA ZNF496 EPN1 RTN4 KRAS ORMDL2 NPM3 MIDEAS
SEC13 NUAK1 YPEL3 PRRC2A UGP2 SOCS6 ITM2B SEPTIN5 FAM20B TREML2 TIMM44 ACVR2B ADAMTS3 DAZAP2 GRPEL1 CSNK1E MARCKSL1 ACTB TAF4 MSL1 NVL NINL HDAC11 FKBP4 IFRD2
SENP3 LPCAT3 VCPIP1 TUFM CRIP2 INMT EIF4E2 SIRT1 HS6ST1 DVL3 INSR UBE2W PKNOX1 NUMBL ZHX1 UBE2Q1 USP16 SCARNA17 TMEM221 FEM1C SEC62 RAI1 ALPL VPS11 FAF1
KANK3 RRAGC ATXN1L WBP4 COMTD1 PSIP1 BNIP3L WDR75 DSCR8 RPS6KA3 KDM5B SPRY4 NDUFB11 PGRMC1 TGFB3 MBD2 DOCK4 ACTL6B EMC6 LRBA GATA1 TMC8 PLS3 SMIM7 SCYL3
KDM2B ABCC5 CDKL1 BRPF1 ACSF2 AGTPBP1 P2RX1 ZBTB7A NCK2 MRPL17 CAMKK1 TMBIM4 DAP3 EIF4E ANKS1A GPHN HELZ VTA1 MTMR1 ADD1 RRAD DNAAF5 TBC1D8B RHPN2 PACSIN1
PIAS1 MARS2 CYRIB WIZ HEBP1 KMT2C NAA30 STAT5B CHD4 DXO TMEM63B PPP1R8 SLC25A17 NDUFB6 ERV3-1 AKIRIN1 ITPK1 USP32 PGPEP1 TMEM217 SMG6 SEPTIN2 GPR157
